YAPC
Homo sapiens, Enrichr library DepMap CRISPR GeneDependency CellLines 2023

Set type: genes whose CRISPR knockout reduces the fitness of a cancer cell line
Resource: https://depmap.org/

Genes (237):
ACAP2, ACTR5, ADAT2, ADAT3, AGAP9, AMY2A, ANKRD49, AQP7, ARF6, ARHGAP11A, ARHGEF16, ARHGEF7, ARPC2, ATXN10, BRMS1, BTAF1, C18ORF21, C1D, CA5A, CACNB3, CARM1, CCDC137, CCND3, CDK6, CEP350,
CEP43, CFDP1, CHTF8, CIT, CNN2, COASY, COG4, COP1, COXFA4, CREBBP, CSH2, CTAGE9, CTC1, CTNNB1, CWC25, CYRIB, DAXX, DCTN1, DET1, DICER1, DLK2, DNAJB6, DNAJC21, DOCK6, DPH1,
DRAP1, DROSHA, EAF1, EEF1E1, EFR3A, EHMT2, EIF5AL1, EIF5B, ETS1, EXOC2, EXOC8, FAAP20, FIS1, FLII, FRS3, GCSH, GLMN, GMNN, GOLGA6B, GOLGA8R, GZMH, HEATR3, HIKESHI, HNRNPA0, HNRNPA1L2,
ICE2, ID2, IDH3A, IGF1R, ILK, IMPDH2, INTS14, INTS15, IST1, ITGB1, KATNB1, KIF14, KIF6, KIFBP, KMT2D, KNTC1, KRABD5, KRAS, KRT33A, KRTAP10-9, KRTAP5-1, KRTAP5-3, LCE1B, LCE3A, LDB1,
LEMD2, LENG8, LGALS9B, LIN54, LRCH4, LRP5, LRRC37A2, LRRC37B, LSM12, LST1, MARK2, MED10, METTL15, MIX23, MLX, MMEL1, MRE11, MSL1, MYBL2, MYL6, NAA35, NACA2, NASP, NCKAP1, NCOA6,
NDE1, NFATC2IP, NFE2L3, NFRKB, NME2, NR2C2AP, NSMCE1, NSMCE2, NUP35, NUP37, NUP58, NUTM2A, OR10A4, OR10H1, OR1E2, ORC3, OST4, PANK4, PC, PCM1, PCNT, PDCD6, PDCD6IP, PHF12, PIK3CA,
PIK3R4, PMVK, PNISR, PNKP, POLH, POLR1G, PPP6C, PPP6R3, PRRC2A, PSMG1, PTAR1, PTBP1, PTK2, PTP4A2, RAB10, RAB35, RAB6A, RABIF, RANBP1, RELA, RNF40, RSPH9, RTRAF, RTTN, RXRA,
SAMD4B, SCYL1, SINHCAF, SLC39A10, SLC3A2, SLC7A1, SLC7A5, SLX9, SMAGP, SNRNP48, SOX9, SP1, SPATA31A7, SPICE1, SREBF1, SSBP3, STK40, STRIP1, STXBP3, TAF11, TAF13, TAFAZZIN, TCF7L2, TDG, TDP2,
TEAD1, TEDC1, TEN1, TENT4B, THAP5, TLN1, TNS3, TOMM6, TPRKB, TRMT6, TRMT61A, TSEN34, TTC34, TUBB4B, TUBD1, TUBE1, UBA5, UBA6, UBE2Z, UBIAD1, UFC1, UFM1, USE1, USP18, UTP14A,
VEZT, WDR48, WDR73, WWTR1, XRCC2, YEATS2, YIPF3, ZC3H13, ZCCHC7, ZMYND8, ZNF468, ZNF622
